# increased eosinophil cell number

Organism: Mus musculus
Source: Mouse Genome Informatics, Mammalian Phenotype annotations of single-gene genotypes

greater than normal eosinophil numbers

Genes whose perturbation gives this phenotype (170):
- 3425401B19Rik: 3425401B19Rik<em2(IMPC)Ccpcz>/3425401B19Rik<em2(IMPC)Ccpcz>
- Aars2: Aars2<tm1(KOMP)Wtsi>/Aars2<+>
- Abcb1a: Abcb1a<mds>/Abcb1a<mds> PMID:11003697
- Abcg1: Abcg1<tm1Dgen>/Abcg1<tm1Dgen> PMID:18322240
- Abhd10: Abhd10<em1(IMPC)Mbp>/Abhd10<em1(IMPC)Mbp>
- Acer1: Acer1<tm1a(EUCOMM)Wtsi>/Acer1<tm1a(EUCOMM)Wtsi> PMID:27126290
- Acsm1: Acsm1<em1(IMPC)Mhzh>/Acsm1<em1(IMPC)Mhzh>
- Adgb: Adgb<em1(IMPC)Mbp>/Adgb<+>
- Alg1: Alg1<tm1b(KOMP)Wtsi>/Alg1<+>
- Ang: Ang<tm1.1(KOMP)Vlcg>/Ang<tm1.1(KOMP)Vlcg>
- Apbb1ip: Apbb1ip<em1(IMPC)Ccpcz>/Apbb1ip<em1(IMPC)Ccpcz>
- Asah1: Asah1<tm1Medin>/Asah1<tm1Medin> PMID:23681708
- Ash1l: Ash1l<tm2b(EUCOMM)Hmgu>/Ash1l<+>
- Atp7b: Atp7b<tx-J>/Atp7b<tx-J>
- Auh: Auh<em1(IMPC)Tcp>/Auh<em1(IMPC)Tcp>
- Babam1: Babam1<em1(IMPC)Ccpcz>/Babam1<em1(IMPC)Ccpcz>
- Bach2: Bach2<tm1a(EUCOMM)Wtsi>/Bach2<tm1a(EUCOMM)Wtsi>; Bach2<tm1b(EUCOMM)Wtsi>/Bach2<tm1b(EUCOMM)Wtsi>
- Bcl6: Bcl6<tm1Rdf>/Bcl6<tm1Rdf> PMID:9171827; Bcl6<tm2Rdf>/Bcl6<tm2Rdf> PMID:9171827
- Bean1: Bean1<em1(IMPC)H>/Bean1<em1(IMPC)H>
- Blnk: Blnk<em1(IMPC)H>/Blnk<em1(IMPC)H>
- Bmal1: Bmal1<tm1Bra>/Bmal1<tm1Bra> PMID:21799179
- Bnip1: Bnip1<tm2b(KOMP)Wtsi>/Bnip1<+>
- Bod1: Bod1<tm1b(KOMP)Wtsi>/Bod1<+>
- Bok: Bok<tm1b(EUCOMM)Hmgu>/Bok<tm1b(EUCOMM)Hmgu>
- Brix1: Brix1<tm1b(KOMP)Mbp>/Brix1<+>
- Btg1 (BTG anti-proliferation factor 1): Btg1<em1(IMPC)Mbp>/Btg1<em1(IMPC)Mbp>
- Ca6: Car6<em1(IMPC)Ccpcz>/Car6<em1(IMPC)Ccpcz>
- Ccr2: Ccr2<tm1Brv>/Ccr2<tm1Brv> PMID:9362535; Ccr2<em1(IMPC)H>/Ccr2<em1(IMPC)H>
- Ccr3: Ccr3<tm1Cge>/Ccr3<tm1Cge> PMID:11830666
- Cd209b: Cd209b<tm1.1Cfg>/Cd209b<tm1.1Cfg> PMID:31998663
- Cd74: Cd74<em1(IMPC)H>/Cd74<em1(IMPC)H>
- Cdc42ep5: Cdc42ep5<tm1(KOMP)Wtsi>/Cdc42ep5<tm1(KOMP)Wtsi>
- Cimip2b (ciliary microtubule inner protein 2B): Cimip2b<tm1(KOMP)Wtsi>/Cimip2b<tm1(KOMP)Wtsi>
- Cish: Cish<tm1.2Cdon>/Cish<tm1.2Cdon> PMID:23727894
- Clcn1: Clcn1<em1(IMPC)Mbp>/Clcn1<em1(IMPC)Mbp>
- Clock: Clock<em1(IMPC)Ccpcz>/Clock<em1(IMPC)Ccpcz>
- Cog6: Cog6<tm1a(EUCOMM)Wtsi>/Cog6<tm1a(EUCOMM)Wtsi>
- Col17a1: Col17a1<tm1Tiin>/Col17a1<tm1Tiin> PMID:25310407
- Csf2rb: Csf2rb<tm2b(EUCOMM)Hmgu>/Csf2rb<+>
- Ctse: Ctse<tm1Kjy>/Ctse<tm1Kjy> PMID:14769879
- Ctu2: Ctu2<tm1(KOMP)Wtsi>/Ctu2<+>
- Cxcr2: Cxcr2<tm1a(EUCOMM)Wtsi>/Cxcr2<tm1a(EUCOMM)Wtsi>
- Dach2: Dach2<em1(IMPC)Ccpcz>/Dach2<em1(IMPC)Ccpcz>
- Dazap1: Dazap1<em1(IMPC)Ccpcz>/Dazap1<+>
- Dlgap2: Dlgap2<em1(IMPC)Mhzh>/Dlgap2<em1(IMPC)Mhzh>
- Eddm3b: Eddm3b<tm1b(KOMP)Wtsi>/Eddm3b<tm1b(KOMP)Wtsi>
- Elfn2 (leucine rich repeat and fibronectin type III, extracellular 2): Elfn2<tm1.1(KOMP)Vlcg>/Elfn2<tm1.1(KOMP)Vlcg>
- Elmod1: Elmod1<tm1b(EUCOMM)Hmgu>/Elmod1<tm1b(EUCOMM)Hmgu>
- Emc4: Emc4<tm1(KOMP)Wtsi>/Emc4<+>
- Fancl: Fancl<tm1b(EUCOMM)Hmgu>/Fancl<tm1b(EUCOMM)Hmgu>
- Fbxl18: Fbxl18<tm1b(EUCOMM)Hmgu>/Fbxl18<tm1b(EUCOMM)Hmgu>
- Fbxl19: Fbxl19<tm1b(EUCOMM)Wtsi>/Fbxl19<+>
- Fbxo28: Fbxo28<em1(IMPC)Mhzh>/Fbxo28<+>
- Fbxo9: Fbxo9<tm1b(EUCOMM)Hmgu>/Fbxo9<tm1b(EUCOMM)Hmgu>
- Fbxw8: Fbxw8<tm1b(EUCOMM)Hmgu>/Fbxw8<+>
- Foxn1: Foxn1<nu-str>/Foxn1<nu-str>
- Foxp3: Foxp3<tm1Tch>/Y PMID:16275384
- Fut4: Fut4<tm1Jbl>/Fut4<tm1Jbl> PMID:11485743
- Fzd1: Fzd1<em1(IMPC)Mbp>/Fzd1<em1(IMPC)Mbp>
- Fzd9: Fzd9<tm1Uta>/Fzd9<tm1Uta> PMID:15572594
- Galr1: Galr1<em1(IMPC)H>/Galr1<em1(IMPC)H>
- Gnai2: Gnai2<tm1Lbi>/Gnai2<tm1Lbi> PMID:17360531
- Hck: Hck<tm1Ern>/Hck<tm1Ern> PMID:12208875
- Hectd1: Hectd1<tm1b(EUCOMM)Hmgu>/Hectd1<+>
- Herc1 (HECT and RLD domain containing E3 ubiquitin protein ligase family member 1): Herc1<em3(IMPC)Wtsi>/Herc1<em3(IMPC)Wtsi>
- Herc4: Herc4<tm1b(KOMP)Wtsi>/Herc4<tm1b(KOMP)Wtsi>
- Herc6: Herc6<tm1b(EUCOMM)Hmgu>/Herc6<tm1b(EUCOMM)Hmgu>
- Hnrnpd (heterogeneous nuclear ribonucleoprotein D): Hnrnpd<tm1b(KOMP)Wtsi>/Hnrnpd<+>
- Hpse: Hpse<tm1.2Mdh>/Hpse<tm1.2Mdh> PMID:24532362
- Icam1: Icam1<tm1Bay>/Icam1<tm1Bay> PMID:9636189
- Ifi44: Ifi44<tm1b(KOMP)Wtsi>/Ifi44<tm1b(KOMP)Wtsi>
- Il13: Il4/Il13<tm3Anjm>/Il4/Il13<tm3Anjm> PMID:12150887
- Il13ra1: Il13ra1<tm1Twy>/Y PMID:18066066
- Il17b: Il17b<Gt(371C12)Cmhd>/Il17b<Gt(371C12)Cmhd> PMID:25888259
- Il1rl1: Il1rl1<tm1Brl>/Il1rl1<tm1Brl> PMID:10940882
- Il4: Il4/Il13<tm3Anjm>/Il4/Il13<tm3Anjm> PMID:12150887
- Il4ra (interleukin 4 receptor, alpha): Il4ra<tm2Tch>/Il4ra<tm2Tch> PMID:19770271
- Il5: Il5<tm1Kopf>/Il5<tm1Kopf> PMID:8574848
- Irag1: Irag1<em1(IMPC)Ccpcz>/Irag1<em1(IMPC)Ccpcz>
- Itch: Itch<tm1b(EUCOMM)Hmgu>/Itch<tm1b(EUCOMM)Hmgu>
- Itgal: Itgal<tm1Bll>/Itgal<tm1Bll> PMID:10528208
- Itgam: Itgam<tm1Myd>/Itgam<tm1Myd> PMID:8986723
- Itgb2: Itgb2<tm1Bay>/Itgb2<tm1Bay> PMID:8700894; Itgb2<tm2Bay>/Itgb2<tm2Bay> PMID:10528208
- Kcnip1 (Kv channel-interacting protein 1): Kcnip1<em1(IMPC)H>/Kcnip1<em1(IMPC)H>
- Kdm1a: Kdm1a<tm1(NCOM)Mfgc>/Kdm1a<+>
- Kif5c: Kif5c<tm1dIcs>/Kif5c<+>
- Klhdc7b: Klhdc7b<em1(IMPC)H>/Klhdc7b<em1(IMPC)H>
- Kras: Kras<tm4.1Bbd>/Kras<tm4.1Bbd> PMID:25359213
- Krt33b: Krt33b<em1(IMPC)Ccpcz>/Krt33b<em1(IMPC)Ccpcz>
- Lair1: Lair1<tm1.1Jco>/Lair1<tm1.1Jco> PMID:22156345
- Lat: Lat<tm1.1Mal>/Lat<tm1.1Mal> PMID:12065839
- Lepr: Lepr<tm1b(EUCOMM)Wtsi>/Lepr<tm1b(EUCOMM)Wtsi>
- Lgals3: Lgals3<tm1Ftl>/Lgals3<tm1Ftl> PMID:10702423
- Lif: Lif<tm1Cgre>/Lif<tm1Cgre> PMID:15576827
- Lpin3: Lpin3<tm1b(KOMP)Wtsi>/Lpin3<tm1b(KOMP)Wtsi>
- Lta: Lta<tm1.1(KOMP)Vlcg>/Lta<tm1.1(KOMP)Vlcg>
- Lyn (Lyn proto-oncogene, Src family tyrosine kinase): Lyn<tm1b(EUCOMM)Hmgu>/Lyn<tm1b(EUCOMM)Hmgu>
- Macroh2a1: Macroh2a1<tm1.1Oxbo>/Macroh2a1<tm1.1Oxbo> PMID:31439048
- Man2b2: Man2b2<tm1b(KOMP)Wtsi>/Man2b2<tm1b(KOMP)Wtsi>
- Map3k14: Map3k14<aly>/Map3k14<aly> PMID:16640660
- Mapkapk2: Mapkapk2<tm1b(EUCOMM)Hmgu>/Mapkapk2<tm1b(EUCOMM)Hmgu>
- Mex3b: Mex3b<tm1b(KOMP)Wtsi>/Mex3b<tm1b(KOMP)Wtsi>
- Mki67: Mki67<em1(IMPC)Mbp>/Mki67<em1(IMPC)Mbp>
- Mmp9: Mmp9<tm1Tvu>/Mmp9<tm1Tvu> PMID:14764732
- Ncam2: Ncam2<tm1b(EUCOMM)Hmgu>/Ncam2<tm1b(EUCOMM)Hmgu>
- Ncoa5: Ncoa5<tm1.1(KOMP)Mbp>/Ncoa5<+>
- Nedd1: Nedd1<em1(IMPC)H>/Nedd1<+>
- Nexmif: Nexmif<em1(IMPC)Tcp>/Y
- Nfatc2ip: Nfatc2ip<em1(IMPC)Ics>/Nfatc2ip<em1(IMPC)Ics>
- Nkg7 (natural killer cell group 7 sequence): Nkg7<tm1.1(KOMP)Vlcg>/Nkg7<tm1.1(KOMP)Vlcg>
- Nlgn3: Nlgn3<em1(IMPC)Rbrc>/Y
- Nos3: Nos3<em1(IMPC)Mbp>/Nos3<em1(IMPC)Mbp>
- Npsr1: Npsr1<tm1b(KOMP)Wtsi>/Npsr1<tm1b(KOMP)Wtsi>
- Nsg1: Nsg1<tm1.1(KOMP)Vlcg>/Nsg1<tm1.1(KOMP)Vlcg>
- Otud6a: Otud6a<tm1(KOMP)Vlcg>/Otud6a<tm1(KOMP)Vlcg>
- Pan2: Pan2<tm1b(KOMP)Wtsi>/Pan2<tm1b(KOMP)Wtsi>
- Pfkfb2: Pfkfb2<tm1b(KOMP)Wtsi>/Pfkfb2<tm1b(KOMP)Wtsi>
- Pik3cg: Pik3cg<tm1Pngr>/Pik3cg<tm1Pngr> PMID:10669416
- Pla2g5: Pla2g5<em1(IMPC)Ccpcz>/Pla2g5<em1(IMPC)Ccpcz>
- Plaat5: Plaat5<em1(IMPC)Tcp>/Plaat5<em1(IMPC)Tcp>
- Plekhf2: Plekhf2<em1(IMPC)Wtsi>/Plekhf2<em1(IMPC)Wtsi>
- Ppp2r1b: Ppp2r1b<tm1b(EUCOMM)Wtsi>/Ppp2r1b<tm1b(EUCOMM)Wtsi>
- Prkab2: Prkab2<tm1b(EUCOMM)Hmgu>/Prkab2<+>
- Prkdc: Prkdc<scid>/Prkdc<scid> PMID:8806787; Prkdc<em2(IMPC)Ics>/Prkdc<em2(IMPC)Ics>
- Ptgdr2: Ptgdr2<tm1Byl>/Ptgdr2<tm1Byl> PMID:16081770
- Rab19 (RAB19, member RAS oncogene family): Rab19<tm1b(EUCOMM)Hmgu>/Rab19<tm1b(EUCOMM)Hmgu>
- Rag1: Rag1<tm1Mom>/Rag1<tm1Mom> PMID:16880407
- Rap1gap: Rap1gap<em1(IMPC)H>/Rap1gap<em1(IMPC)H>
- Rasal3: Rasal3<tm1b(EUCOMM)Hmgu>/Rasal3<tm1b(EUCOMM)Hmgu>
- Rel: Rel<tm1Hcl>/Rel<tm1Hcl> PMID:10586083
- Relb: Relb<tm1Brv>/Relb<tm1Brv> PMID:10940923
- Rgs4: Rgs4<em1(IMPC)H>/Rgs4<em1(IMPC)H>
- Rnf168: Rnf168<tm2b(EUCOMM)Hmgu>/Rnf168<tm2b(EUCOMM)Hmgu>
- Rnf19b: Rnf19b<em1(IMPC)Ccpcz>/Rnf19b<+>
- Rnf208: Rnf208<em1(IMPC)Ccpcz>/Rnf208<em1(IMPC)Ccpcz>
- Rtraf: Rtraf<tm1b(EUCOMM)Hmgu>/Rtraf<+>
- Saxo1: Saxo1<tm1b(EUCOMM)Hmgu>/Saxo1<tm1b(EUCOMM)Hmgu>
- Selp (selectin, platelet): Selp<tm1Hyn>/Selp<tm1Hyn> PMID:10500197
- Selplg: Selplg<tm1Fur>/Selplg<tm1Fur> PMID:10601352; Selplg<tm1Rpmc>/Selplg<tm1Rpmc> PMID:11927621
- Setx: Setx<tm1b(EUCOMM)Wtsi>/Setx<tm1b(EUCOMM)Wtsi>
- Sgce: Sgce<em1(IMPC)H>/Sgce<em1(IMPC)H>
- Sharpin: Sharpin<cpdm>/Sharpin<cpdm> PMID:8362989
- Siglecf: Siglecf<tm1.2Avrk>/Siglecf<tm1.2Avrk> PMID:17272508
- Sik3: Sik3<tm1a(EUCOMM)Hmgu>/Sik3<tm1a(EUCOMM)Hmgu>
- Slc35c1: Slc35c1<tm1Cknr>/Slc35c1<tm1Cknr> PMID:17276979
- Slc3a1: Slc3a1<tm1.1(KOMP)Vlcg>/Slc3a1<tm1.1(KOMP)Vlcg>
- Smc5: Smc5<tm1b(KOMP)Wtsi>/Smc5<+>
- Spata2: Spata2<tm1.1(KOMP)Vlcg>/Spata2<tm1.1(KOMP)Vlcg>
- Spns3: Spns3<em1(IMPC)Tcp>/Spns3<em1(IMPC)Tcp>
- Spred1: Spred1<tm1Hiin>/Spred1<tm1Hiin> PMID:15630138
- Stat1: Stat1<tm2b(EUCOMM)Wtsi>/Stat1<tm2b(EUCOMM)Wtsi>
- Tcim: Tcim<tm1Icle>/Tcim<tm1Icle> PMID:24937306
- Thbs1: Thbs1<tm1Hyn>/Thbs1<tm1Hyn> PMID:9486968
- Timd2 (T cell immunoglobulin and mucin domain containing 2): Timd2<tm1(GAL4)Pdre>/Timd2<tm1(GAL4)Pdre> PMID:16982865
- Tm7sf2: Tm7sf2<tm1b(KOMP)Wtsi>/Tm7sf2<tm1b(KOMP)Wtsi>
- Tmem219: Tmem219<tm1(KOMP)Vlcg>/Tmem219<tm1(KOMP)Vlcg> PMID:27629921
- Tmub2: Tmub2<tm1b(KOMP)Wtsi>/Tmub2<tm1b(KOMP)Wtsi>
- Tnfrsf1a: Tnfrsf1a<tm2b(EUCOMM)Wtsi>/Tnfrsf1a<tm2b(EUCOMM)Wtsi>
- Tomm5: Tomm5<Gt(OST44663)Lex>/Tomm5<Gt(OST44663)Lex> PMID:22688586
- Tpcn2: Tpcn2<tm1b(EUCOMM)Hmgu>/Tpcn2<tm1b(EUCOMM)Hmgu>
- Tph2: Tph2<em1(IMPC)Mbp>/Tph2<em1(IMPC)Mbp>
- Trappc8: Trappc8<em1(IMPC)Tcp>/Trappc8<+>
- Treh: Treh<em1(IMPC)H>/Treh<em1(IMPC)H>
- Tyro3: Tyro3<em1(IMPC)Ccpcz>/Tyro3<em1(IMPC)Ccpcz>
- Ube2j2: Ube2j2<em1(IMPC)Rbrc>/Ube2j2<em1(IMPC)Rbrc>
- Usp16: Usp16<tm1b(EUCOMM)Hmgu>/Usp16<+>
- Zc3hav1l: Zc3hav1l<tm1b(EUCOMM)Wtsi>/Zc3hav1l<tm1b(EUCOMM)Wtsi>
- Zfp35: Zfp35<tm1Naka>/Zfp35<tm1Naka> PMID:19783676
- Zfp474: Zfp474<em1(IMPC)Ccpcz>/Zfp474<em1(IMPC)Ccpcz>
- Zswim1: Zswim1<tm1b(KOMP)Mbp>/Zswim1<tm1b(KOMP)Mbp>

Identifier: MP:0005011
Synonyms: increased eosinophil count; increased eosinophil number
Parent terms: is a increased granulocyte number; is a abnormal eosinophil cell number
